Sarcoma, Epithelioid
Homo sapiens, DisGeNET, all sources

UMLS: C0205944
Class: Neoplastic Process

Score 0.3 or more (14):
- TP53 (tumor protein p53)
- CSF2 (colony stimulating factor 2)
- GSTP1 (glutathione S-transferase pi 1)
- IFNG (interferon gamma)
- MCL1 (MCL1 apoptosis regulator, BCL2 family member)
- NF1 (neurofibromin 1)
- PAX3 (paired box 3)
- PIK3CA (phosphatidylinositol-4,5-bisphosphate 3-kinase catalytic subunit alpha)
- SMARCA4 (SWI/SNF related BAF chromatin remodeling complex subunit ATPase 4)
- SOX2 (SRY-box transcription factor 2)
- TNF (tumor necrosis factor)
- PRAME (PRAME nuclear receptor transcriptional regulator)
- MAML3 (mastermind like transcriptional coactivator 3)
- ZNF667-AS1 (ZNF667 antisense RNA 1)

Score 0.1 to 0.3 (1):
- SMARCB1 (SWI/SNF related BAF chromatin remodeling complex subunit B1)

Score below 0.1, mostly text-mined (51):
CD34, CCND1, EZH2, SMARCA1, EGFR, ERG, EWSR1, FOSB, MIR206, ALDH1A1, FAS, FASLG, ASS1, BCL2, BTK, CAPZB, CCK, FLI1, FLII, FN1, GPC3, GLI1, HGF, IL2, CD99,
MKI67, MMP2, NT5E, ABCB1, PTEN, REN, TGFB1, TGFBR2, TWIST1, VIM, HMGA2, ARID1A, HDAC9, CIC, PLA2G15, FXYD5, ACSS2, CHPT1, MIB1, DHDDS, ACCS, CD109, MIR186, MIR193A, MIR671,
MIR765
